Organism: Homo sapiens
Source: miEAA, GO Annotations mature

microRNAs (7):
- hsa-miR-10a-3p
- hsa-miR-146a-5p
- hsa-miR-188-5p
- hsa-miR-20b-5p
- hsa-miR-217-5p
- hsa-miR-22-3p
- hsa-miR-34a-5p

microRNA set: positive regulation of cellular senescence (GO:2000774)
